Organism: Homo sapiens
Source: miEAA, GO Annotations indirect mature

microRNAs (4):
hsa-miR-331-3p hsa-miR-217-5p hsa-miR-625-5p hsa-miR-143-3p

microRNA set: adenylylsulfate-ammonia adenylyltransferase activity (GO:0047352)
